phosphoethanolamine phosphatase activity
Danio rerio, Gene Ontology annotations

Catalysis of the reaction: phosphoethanolamine + H2O = ethanolamine + phosphate.

Identifier: GO:0052732
Parent terms: is a phosphatase activity
Aspect: molecular function
Evidence codes: IBA biological aspect of ancestor; IEA electronic annotation; ISS sequence or structural similarity

Genes annotated directly (1):
- phospho1 (phosphoethanolamine/phosphocholine phosphatase 1): enables, ISS; IBA; IEA
